Organism: Homo sapiens
Source: miEAA, HMDD precursor

microRNAs (70):
hsa-mir-98, hsa-mir-10a, hsa-mir-429, hsa-mir-326, hsa-mir-615, hsa-mir-31, hsa-mir-24-1, hsa-mir-421, hsa-mir-486-1, hsa-mir-99a, hsa-mir-200b, hsa-mir-210, hsa-mir-145, hsa-mir-133a-1, hsa-mir-186, hsa-mir-330, hsa-mir-301a, hsa-mir-217, hsa-mir-506, hsa-mir-222, hsa-mir-34a, hsa-mir-143, hsa-let-7a-3, hsa-mir-663a, hsa-mir-4521,
hsa-mir-4709, hsa-mir-23a, hsa-mir-494, hsa-mir-375, hsa-mir-193b, hsa-mir-223, hsa-mir-5091, hsa-mir-10b, hsa-mir-224, hsa-mir-27a, hsa-mir-141, hsa-mir-21, hsa-mir-367, hsa-mir-29b-2, hsa-mir-17, hsa-mir-221, hsa-mir-483, hsa-mir-106a, hsa-mir-214, hsa-mir-302a, hsa-mir-3157, hsa-mir-155, hsa-mir-148a, hsa-mir-107, hsa-mir-23b,
hsa-mir-378a, hsa-mir-545, hsa-mir-126, hsa-mir-200c, hsa-mir-212, hsa-mir-501, hsa-mir-96, hsa-mir-198, hsa-let-7d, hsa-mir-15a, hsa-mir-940, hsa-mir-211, hsa-mir-337, hsa-mir-216a, hsa-mir-34c, hsa-mir-184, hsa-mir-30e, hsa-mir-183, hsa-mir-192, hsa-mir-100

microRNA set: Adenocarcinoma, Pancreatic Ductal
